# enlarged third ventricle

Organism: Mus musculus (genes given as human orthologs)
Source: Harmonizome dataset MPO Gene-Phenotype Associations
Set type: phenotype
Association: gene-phenotype associations from phenotyping studies of knockout mice
Measurement: association by various assays depending on phenotype

increased size of the narrow cleft inferior to the corpus callosum, within the diencephalon, between the paired thalami; its floor is formed by the hypothalamus, its anterior wall by the lamina terminalis, and its roof by ependyma; it communicates with the fourth ventricle by the cerebral aqueduct, and with the lateral ventricles by the interventricular foramina (Mammalian Phenotype Ontology, MP_0008536)

Genes (16):
BBS4, HTT, BBS2, VANGL2, SLC17A6, ARNT2, MAP1B, HSF2, ATP1B2, ATXN1L, USP18, ARX, BBS1, SOX2, NPAS3, MKKS

Link: http://www.informatics.jax.org/searches/Phat.cgi?id=MP:0008536
